# Hittner Hirsch Kreh Syndrome

Organism: Rattus norvegicus
Source: Rat Genome Database disease ontology annotations
Evidence codes: ISO sequence orthology

Genes annotated directly (3):
- Chd7 (chromodomain helicase DNA binding protein 7): ISO from ClinVar PMID:16155193
- Puf60 (poly-U binding splicing factor 60): ISO from ClinVar PMID:25741868
- Sema3e (semaphorin 3E): ISO from ClinVar PMID:15235037

Identifier: DOID:9004226
Parent terms: is a sensorineural hearing loss; is a intellectual disability; is a microphthalmia; is a coloboma; is a congenital heart disease; is a syndrome; is a Multiple Abnormalities
